late endosome (GO:0005770)
Caenorhabditis elegans, WormEnrichr library GO Cellular Component AutoRIF

Set type: genes linked to the term through PubMed papers that mention both

Genes (51):
alx-1 arf-6 cnb-1 cup-5 daf-4 did-2 dma-1 ego-2 exp-1 fsn-1 glb-1 glo-1 glo-3 glo-4 hgrs-1 kpc-1 let-23 lgg-1 lig-4 lin-3 lmp-1 mrp-4 nhx-2 obr-1 pbo-1
pbo-4 ppk-3 rab-5 rab-7 rabx-5 rei-1 ric-19 rme-1 rme-2 rme-6 rme-8 rpm-1 sand-1 sax-7 sid-1 sid-2 sid-3 sid-5 sli-1 sma-6 snx-3 tbc-2 tbc-8 unc-108 usp-50
vps-11
